NR2C2 (nuclear receptor subfamily 2 group C member 2) (part 3 of 3)
Homo sapiens, TFLink, small- and large-scale evidence

Targets, continued:
LARS1, KHDRBS3, SECISBP2, ACTMAP, TBL1XR1, RAD1, RDH12, CDKN1B, LCNL1, IFIT3, TTC7A, LYSMD2, CDC123, THOP1, GART, KLHL5, ECM1, SLC9A8, TM9SF1, SELENOF, MRPL9, FAM227B, NPHP4, FCHO2, DTL,
DEDD2, BAIAP2, ARPC5L, EAF2, SLC35B3, ZNF613, FHIT, ICE2, EPS15, ZBTB40, HES1, RWDD1, MRPS31, BPGM, CCDC43, GALM, CYP2E1, NAPRT, ZC3H3, TM9SF3, POLR2L, TTI2, TRIB1, ARMH2, RPS25,
H2BC5, GTSE1, CLPTM1L, CBR4, BLOC1S4, SHBG, IMP4, NCEH1, CNDP2, MSH6, MAIP1, ATP7B, TMEM94, MARK4, PPP6R1, PPP6R3, CTSD, NME3, ZC3H13, TTC16, MLXIP, ZDHHC21, DPP9, ASF1B, MFAP3,
OXA1L, TTC21A, DHX36, FOXO3, PSMD12, WDR7, CIMIP5, TEDC1, CCNB1, ODC1, MT1E, OMA1, WWP1, YEATS4, ABCA3, PPAT, VRK3, TAF3, HOXC5, PTPMT1, COX15, ZNF354B, PURB, CCDC28B, ANXA1,
OXLD1, MUC1, ALDH2, GOLM2, NR4A1, FAM193A, GTSF1, ZER1, TICAM1, MIP, CYB561D2, ZNF512, CLN5, WAPL, TMEM268, DNAJC25-GNG10, SIRAL2, KIAA0825, GPR108, MITD1, CLK1, SEMA4C, ZBTB17, ZNF302, GNPAT,
TBC1D7, NUP85, NDST1, PLEKHA4, HIBCH, TBL1X, TCOF1, ANKRD13C-DT, PPP1R11, CHMP3, USP39, PTP4A2, TECPR1, CTU1, PLEKHA3, SLC25A18, TMEM140, PTEN, DNTTIP1, GOT1, KPNA5, YBEY, SARS2, ILK, GUCD1,
PITPNM1, SIRT3, PTCD1, BLOC1S6, KLHL28, SPTY2D1, ANKRD54, ZFHX2, PCNX4, PIGX, KBTBD2, ORMDL3, TMEM258, MKNK1, ANKHD1, ASB1, ATP13A1, ACADM, ABCD2, BBS9, TTC23, PMM2, ACAD10, RIC8A, PPP2R5E,
ITGB3BP, MRPS15, SOCS2, CIC, SUCNR1, GFM2, ZNF337, SPRY4, CTNND1, DIS3, AP4B1, QTRT2, CAB39L, XBP1, FLOT1, ZNF721, LARP7, CHMP4B, TEX22, THAP8, CLDND1, ZNF821, PTMA, EPB41L5, GALNT2,
TMEM233, ZNHIT6, PCLAF, PFKFB1, RRP1, NEBL, AUP1, AURKAIP1, SUCLG1, FKBP15, NUCKS1, ITPRID2, PPARA, ANKRD13A, NEK11, GMPR2, DNAH14, ZNF212, YIF1B, BRD8, CUL5, NDUFAF8, TRIM6, LIME1, CDC42BPB,
ARL14EPL, HNRNPH1, HAUS2, ERI2, ZBTB3, MSH3, PANO1, ZNF518B, MPLKIP, USP42, ZWILCH, NEU1, MRPL36, SYTL1, GPI, YIPF2, STK11IP, DUS3L, MRPS27, ID1, FTL, DDB2, LRCH4, ORC4, BST2,
CDC40, SMARCAD1, HSF4, PABPN1, MANF, CARNMT1, ARHGAP5, C2orf68, TNFSF14, DCTN5, ARV1, BROX, MADCAM1, UBB, MPZ, MED6, DBR1, BOP1, RAB24, ANKRD13C, CNNM1, STARD4, PTRH2, MON2, STING1,
WASHC2C, G3BP2, ATP11A, LUC7L, XYLB, CLN3, FERMT3, PRR13, SRM, RPS17, TMA7, TRIM56, RIPOR1, FARSA, TPK1, TMUB1, WDR36, C2orf92, ABCA7, INO80, UXT, PSMB3, LAMA3, DNAL1, RHCE,
TMEM116, DFFA, SESN1, ZNF8, PNP, ZNF277, ZNF215, ADAMTS12, NUP35, RALA, RPL27A, DPCD, HOXA4, OGFR, MICOS13, FOXK2, OTUD7A, GTF3C5, GNB5, CCDC91, SUOX, CBFB, TTLL12, GTPBP2, GON4L,
FBXO15, CYREN, TOMM6, COG4, TRIT1, EIF6, LIPA, MRRF, MTA1, C9orf85, TRAP1, CTTN, CYRIB, TTC4, UNC45A, LARS2, DGKG, CFAP36, PNKD, TM7SF3, CCDC142, ACBD6, ERGIC2, RDH13, PSMC3,
HP1BP3, PIGT, MAP1LC3B2, NUP54, SNX14, SYTL4, CLU, POLDIP3, TXLNB, RBMX2, PKN1, SKIC8, CCDC80, RPS27A, LYSMD3, TAF12, MRPL1, SERPINB1, NUDT16L1, STT3B, TRIM4, CMTR2, STN1, CLCA2, QTRT1,
NOS3, C22orf39, SEM1, TIMM13, CSK, BOD1, ORC5, MRPL11, MYO9A, MRPS16, DFFB, LILRB3, SRD5A1, TPMT, SMURF2, SYNJ2BP, MTPAP, TM9SF4, ZNF511, PSMA5, CORO1C, MMAB, PER3, RAPGEF2, ZBTB35,
SERPINB5, LRTOMT, ZNF260, POU6F2, PPIH, DNAJB1, H3-3A, FBXO42, KANSL1, PIDD1, ARHGAP12, FYRD1, CCDC88B, PTMS, RBPJ, DRAP1, GLA, KPNB1, EIF5A, LMTK1, SLC71A2, STRADB, HIRIP3, ENTR1, RASSF7,
SS18, NUDT6, GEMIN6, SMARCA5, TMPRSS4, HDAC4, RND2, TRBV20-1, NIN, MFAP3L, ZNF75A, UQCRC1, PRRC2A, HLA-DMA, RNF4, RWDD4, BBOF1, NFKBID, UQCC6, KBTBD4, VPS13D, NCOA5, FBLIM1, AP3M1, ASAH1,
DDA1, SHB, HILPDA, B9D2, RAP1GAP2, NUP160, VPS16, DARS1, PPME1, SSBP2, TENT5B, SLC11A2, RCE1, ZBTB26, TFIP11, RAB30, NBR1, TRAPPC12, QTMAN, MEF2C, KCNC4, RYBP, DNAAF19, PRPF39, SLC66A1,
CDK11B, WDR24, UPP2, LRMDA, FBXL18, TMED9, MRPS35, MPI, SMARCA2, EPS8, MTTP, PROS1, PLOD3, MEI1, USP37, SEL1L, UBA5, MTA2, AIG1, GOLPH3, PIK3R1, OSTF1, GPR160, UEVLD, GSE1,
CD300A, MAMDC4, PYURF, TBX6, PRKCI, RBAK-RBAKDN, TAF7, VARS2, ASCC2, PDSS2, STIMATE-MUSTN1, MLF1, CCDC28A-AS1, PMPCA, RIMOC1, MSRB2, PPP1R13B, ZNF227, POPDC2, RAB7A, TMEM41A, NEDD8-MDP1, RSBN1L, SLC35A5, PPM1E,
USP30, ZNF264, ANAPC1, TRAF6, CTDSPL2, CEP44, NPIPB2, CFAP57, MEF2B, TPRG1L, MT-CO3, RASSF4, TENT2, RNASEH1, REST, MRNIP, DYNLT4, HIKESHI, TAF6L, CHCT1, ETFDH, EEF1AKMT2, H2BC11, DCBLD2, ELP5,
ABHD8, SOCS7, TNFRSF10B, CTDSP1, MTRF1, PGLS, SGK3, SRRM1, PAPOLA, DRC7, CELF1, CENPA, ARPC5, GCH1, ERCC3, DNAAF11, PPP1R7, FASTKD5, WWP2, PPP1R13L, RPL36AL, AIMP2, GLYCTK, ABCC3, CLK4,
POLD1, AFMID, FBXO48, E2F4, ACAP3, HSP90AB1, DMAP1, PSMA2, CYP3A5, POR, AQP3, TSSK3, RRAS, FRMD8, EIF2S3, H2AZ2, LRRC49, EHMT1, IRF3, GTF2IRD1, STK10, ICE1, ZC3H6, BTBD8, LPCAT4,
IL4I1, STOML1, PKD2L2, LANCL2, PTRH1, LNPEP, MAGOH, ITM2C, FBXO21, HSPA1A, RPL24, SUCLG2, GNL3, UBE2S, PNPLA7, CDKN2AIP, EML6, ADGRB1, SERPINB8, PPP1R15A, CASKIN2, AHI1, AK4, ZNF572, GATB,
RPA3, CFL1, IQGAP3, YJU2, PABPC4, RPL41, MEN1, HYAL2, FAAP24, ATXN2, FOS, SCGB1A1, HNRNPDL, MTMR9, GPN3, HSCB, HMBOX1, PACRGL, ATP8B4, MRPS33, ZNF30, TIPRL, GALNT4, GMNN, DLGAP1,
ALKBH7, SRSF9, CDC50A, RSAD1, PEX1, MRAS, TBC1D31, PTPN22, CISD3, PI4K2B, CLP1, NOL7, NSUN5, SMNDC1, MRPL48, LMBR1, ZBTB14, MGA, SNRPD1, KPTN, GDAP1, ZNF221, DDC, GUK1, RNASE9,
NEURL2, ATP6AP1L, SAR1B, CWC15, BECN1, ZNF263, ZNF90, POLR2K, EIF4ENIF1, MRPL53, CFAP298, ZNF77, PRKN, APBB3, RPL28, PRKACB, LYPLA2, SUSD6, CDH23, NLRC5, RHD, CEP290, CIAO3, TF, THEM6,
KCP, KCNAB2, EXOSC7, KIAA0232, MRPL40, MTX2, METTL15, SERTAD3, ZNF766, VPS37A, RETREG1, SLC17A5, SLC17A7, MAP3K6, PTPRF, PTCD2, METTL2B, HSPB6, UST, HIPK1, TSR1, TMEM165, ENKD1, RPS24, EPN1,
TIMM17A, PAFAH2, ILRUN, WNT10A, PABPC1, CCN3, FDPS, GPATCH8, INTS5, ATXN7L2, SLC22A23, ATP5MJ, CHRNB1, TMCO6, CNTROB, BIVM-ERCC5, GAB1, CUEDC1, MACROD1, DNA2, GALE, MTMR2, CCS, RNF135, CACNA2D4,
NOP10, MBD6, ATF7-NPFF, AMD1, PANK4, PLSCR3, USP5, PHPT1, MTARC1, SBNO2, PHF12, ATF3, OGFOD1, SELENOP, SLC25A30, IDI1, RAB28, MTR, H3C1, SH3BGR, BRCA1, ZNF404, USE1, KCTD2, COQ10A,
TMEM25, ZNF461, CDR2, MBD1, ABCC8, PHLPP1, RTL8C, DNAJA2, BORCS5, TSHZ2, URGCP, CTNNBL1, VAPB, EAF1, DCLRE1C, DTX2, NUP214, ZNF664, RPS16, NCDN, TUBGCP3, SLC27A5, BCL11A, WDR54, CHD2,
PMPCB, SIX1, NDUFS5, CHD9, PACS1, ZNF550, ORMDL2, UQCC1, PRR11, SPINK4, ZC2HC1A, RANGAP1, PXN, PNISR, IRF2BP1, PLK4, A1BG, SNX10, ENO1, ANGEL2, HIF1AN, NEK1, SSH3, KIDINS220, ZDHHC7,
DNMT3A, CSTF3, CYTH1, TPM2, ZC2HC1C, LAMP1, SLC35F2, ACOX2, SLC25A12, NR4A3, CERK, DST, C1orf105, S100PBP, CSTF2T, KATNAL1, EIF3K, IGHMBP2, HNRNPA2B1, PIERCE2, SART3, CEP120, CYP26B1, UBE4A, FAM168A,
C11orf68, ZNF569, ACTG1, FAM13A, BAG5, ZNF451, KIF6, TMEM179B, ZNF76, SREBF2, BABAM1, EEF1AKMT4, PRPF8, PDXK, COPE, SERPINI1, PWWP2B, APOBEC3B, SPPL2A, AZI2, COQ9, ARAP3, CBLL2, EME1, PROSER3,
DCAKD, MT-ATP6, KYAT1, PIKFYVE, POGLUT2, TSG101, NRBF2, FAM229B, TWNK, PRRC2C, COPG1, MRFAP1L1, MTMR14, ALG10B, IGF2BP3, HIVEP3, DDX28, ALG1, FTSJ3, ANK2, CS, JADE1, GPR146, SLX4IP, SLC6A19,
GNE, NKIRAS1, NIPSNAP1, FANCA, SLC26A11, P2RX5, IFITM1, MRPL12, ATAD3A, PPP1R35, ZNF284, RSRC1, SUGP1, MANBAL, PTRHD1, DUSP13B, SYT12, ABLIM1, PLIN3, UCK1, FZD4, RNF208, FMR1, TATDN1, ZNF384,
TSPAN32, TAOK1, EIF4A1, ZNF444, PIP5K1B, SNTB2, RIN1, ZNF101, THAP5, PRPF18, G2E3, SEC16B, KIAA1671, RGL2, JOSD2, IAH1, THOC3, TSPOAP1, ZNF394, MFSD1, GABBR2, TIMM23B, SLC48A1, MDH2, RPF1,
RBM3, PRKDC, KLHDC7B, CCT3, BMPR2, ZNF112, LBR, VDR, NME9, GNL2, TAF9, ATG4D, ZC3H7A, CHMP4A, ARID4B, RBM39, CTDNEP1, ZNF706, ANAPC2, RPL11, BUB1, WFIKKN2, DCTN4, AP5Z1, WDFY2,
RAMAC, ABCC5, ZMYND8, PAK1IP1, TEPSIN, GARNL3, SIPA1L3, POLR2A, CHCHD3, GON7, NBL1, ZDHHC15, DYNC2I2, SUPT3H, ZNF41, NIP7, NDUFAF3, MAST1, GSN, PTS, H2BC15, SEC24A, MIMS1, SGTA, ABHD2,
PDCL3, TRMO, RAB21, EXOSC8, NIPAL1, ASB7, RBM42, PARG, TNFAIP2, ABHD17B, ATP5F1A, COMMD3-BMI1, ZNF689, MTG1, ANKRD34A, CDS2, PSMD9, LAMTOR5, RPL8, NTAN1, TXLNG, STARD3, ZNF335, DNAJC3, LDB1,
WDR13, NDOR1, UBE2F-SCLY, HADH, CHRAC1, MFN2, ZDBF2, SETD3, PEX26, USP18, ARHGDIA, ATG16L2, LRRC57, SCGB2B2, CLCN3, TSC22D3, DOCK4, ORAI2, FCF1, TMEM143, SBK1, NT5DC1, PDCD11, GRIN2C, ZBTB42,
DHX38, CPSF2, RPL37A, MRPS12, DYNLRB2, RNF138, GGA2, CTIF, ATP6V1C1, MEGF11, TPGS1, WBP1, RANBP17, IFT80, ABCA10, TTLL6, ESCO1, RAB43, RPS5, CEP152, KIAA1328, TOR3A, PPP2R3C, PAX6, PCBP2,
ABHD14A-ACY1, PDCD5, MRPS11, MIB2, ERO1B, AP2B1, ACAA1, WFIKKN1, PET117, MCM5, SPICE1, ABCG2, PHTF1, EPM2A, PLXNB3, ZHX1-C8orf76, ZNF343, GPBP1L1, APOC2, PRICKLE3, ADCK5, UQCC3, COA8, NCAM1, VPS41,
BLOC1S2, GAR1, POGLUT1, COBL, PKN3, HUS1, PRXL2B, SP8, CDAN1, GCDH, DPH3, NEDD9, POMT1, METTL26, PCDHB15, ITPR1, ATP6V0A1, TM2D1, FARP1, COPS8, PLEKHB2, ANAPC16, ZNF629, FMR1NB, PPOX,
NSA2, ABCB9, JMY, TRIM15, EIF4A3, GOLGA3, ZNF780A, ATP6V1G1, HEATR5A, ANP32A, EI24, EDEM2, OXSM, CCNDBP1, TTLL1, ABCG1, PMAIP1, FAM222A, PHF14, CRYZL1, MRPL33, MCOLN1, GSPT1, HPS4, SF3B3,
BCL10, OSBPL11, UBAC2, AADAT, SLC35E3, DNLZ, CCDC141, IPO13, ZSWIM1, CDK5RAP1, CXorf65, MYC, FCGRT, C4orf36, SMC2, MMUT, MAP1LC3B, ZSCAN29, POLR2F, MACROH2A1, UGT2B17, GATAD2A, SLC25A14, NR2F6, DNAJB4,
PRIMPOL, METTL18, NCAPG, ZDHHC16, ATP5MG, ATG3, ZNF576, ADAM19, DHRSX, ARF4, PTGES3, SRSF4, GUSB, CDK17, ACAT1, PDK1, COL4A2, CLEC16A, UFD1, FRG1, MTX3, FAR1, TTC14, ELP1, DAXX,
ZFP91, AREL1, MAP3K9, ZCRB1, ACTR3C, WDTC1, RALBP1, AKTIP, COMTD1, ANPEP, PTBP2, SRRM5, MAGEA12, C2CD3, TIMM10, MDH1, SNU13, ZNF525, MMACHC, MRPS2, PARP10, EXD1, NFKBIB, EVPL, ASB6,
VSIG10, SLC25A1, HEMK2, SP4, KRT8, MASTL, LGMN, PRORP, ARID3B, UBE2Z, COX8A, TPGS2, ZNF436, EDC4, SRP68, RNF185, NME7, TYK2, C7orf25, DENND4C, EEIG1, LACTB2, KLHL26, BRIP1, FKBP14,
SLC39A13, CD55, GTF2A2, SZRD1, C8orf44, ZNF490, PIAS1, PRRT1, CACNB2, PACC1, ACTB, AKR1A1, SNX3, WEE1, ZNF195, LUC7L3, KIF16B, TRNAU1AP, SYPL1, MRPL2, CTCF, AKAP11, MED18, NDUFV2, IQCB1,
KTN1, MYO9B, OGFOD2, USP33, ZFP91-CNTF, GXYLT1, CHEK2, LTO1, LGALS8, SLC35F6, RAB6A, ATAD2, DCAF15, ENTPD2, LAGE3, DHRS12, EGLN2, SPACA6, TMEM185B, METTL16, RAPGEFL1, MTHFD2, COQ5, TXNL4A, LIG4,
RAB11B, SDCBP, MRPL58, PKN2, EWSR1, VIRMA, NEMP2, BLOC1S5-TXNDC5, CASKIN1, MTFR1, CPEB4, YBX1, ZNF322, ZNF700, RBM48, CCDC28A, C12orf76, CHAMP1, PRR3, TBXAS1, BCL2L11, BUD31, SMG5, ATF7, INHBC,
S100A6, AP3S2, L2HGDH, PPIP5K2, GTF2H1, RPF2, KATNBL1, B3GALNT2, USP32, LMAN1, UBE2T, USP53, CCDC34, SRP19, NDUFB10, NUP43, IKZF4, LRP10, SUMF1, GRPEL1, GOPC, VCAN, LMAN2L, FUS, IARS1,
CNRIP1, LIPT2, EXOC4, DPY19L4, PGAP4, GLRX5, ZNF17, WNK1, CSMD1, NATD1, VMP1, NDUFS7, STK40, ADAR, SLC18B1, CSNK1G2, SP1, OSBP, UBE3B, SAMD8, PCED1A, ARL6, SMIM8, NCAPD2, SULT2A1,
ATOSB, CUEDC2, SDHAF3, GATM, CDHR5, ZSCAN30, NR2C1, ADISSP, ACBD3, INTS12, CYSTM1, CORO1A, PLEKHF2, NAXE, RLF, TMOD3, MAGOHB, KAT2A, ATP9B, TRIM25, RPL15, DCTPP1, ZNF219, SLC25A25, GRM7,
ZFR2, NKAP, EEF1AKMT4-ECE2, SMYD5, ZSCAN25, KLHL42, LAMTOR4, TRIM52, RELA, KIF23, IL19, YJU2B, KBTBD8, ANKRD13B, DHCR7, NXPE3, CTNNB1, FURIN, LTBR, UPF3B, DCXR, C19orf44, RAD17, GNLY, HNRNPUL2,
ANKRD11, FAAP100, PHRF1, KIF15, IRF2BP2, TTC3, ANKRD13D, CRKL, ATP5MK, CAMLG, TRAPPC13, DTWD1, MCM2, RABIF, TMEM250, FIG4, THOC7, MED23, HNRNPR, WRNIP1, ACAD9, APOOL, DHRS11, MRFAP1, AFG1L,
TIMM8B, ZNF416, CTSA, SEMA4G, HNRNPUL2-BSCL2, HEMK1, FJX1, RPL29, PCGF5, SENP5, RFC4, TNS1, COASY, ETV1, DYNC1H1, NAALADL1, SRA1, COA6, RBCK1, TUFM, RPS6KB2, THAP4, KAT6A, L3HYPDH, ARL4A,
TCIRG1, TCEA1, EIF2A, PFKFB2, IBTK, RPL36A, SH2D7, SPG11, PNRC2, ZNF432, RDH14, KLHL32, CYB5D1, NAA35, PDPK1, C19orf47, STX10, TSPAN5, OLR1, KCTD19, ADH1C, RBM23, ZNF177, MTFR1L, FRA10AC1,
PMEL, DPH7, YIF1A, ITPR2, PGBD3, CEP135, NUB1, ADAM17, ZNF148, IPO7, GFM1, MAP7D2, ZNF205, DDIAS, POT1, TERF2IP, DAZAP2, NFYB, DUSP8, ZNF691, CARINH, IQCN, IGDCC4, C1GALT1C1L, HEXIM1,
GFAP, TUBB2A, NAGLU, HMBS, MCM3AP, BFAR, PLEKHA2, ICAM2, RNF34, CA13, HERC3, CPXM2, RACK1, OTULIN, ZNF140, COPS4, KAT5, DDOST, ZNF573, CLUH, CYP11A1, YIPF3, HELZ, MPC1L, PCNA,
COX14, RAB22A, EIF2S1, CALR3, NOVA1, PIK3CB, ZBTB6, FAM199X, ATP5PF, VPS13B, HCST, CAPRIN1, ANKRD26, PKD1L2, ACD, FBLN1, TMEM230, UNC13B, SIVA1, ATG4A, CD22, DMXL1, MOGAT3, EYA3, TAF1,
HDAC6, NAT8, RUSC1, HOMER2, SNX18, TRAPPC14, FUCA2, MDP1, RAF1, LRRC40, HDGF, MARCHF2, POLR3F, HAUS6, PCBP1, NCAPD3, HINT1, LYRM7, NAGPA, PLEKHA1, KIFC1, STKLD1, RPL37, PLEKHN1, DPH2,
APLF, BACE1, COX18, HFM1, NAA40, CAPN2, SYNGR4, NUFIP2, CPLANE1, DENND2B, TRIP10, LOC402624, MLLT6, FLNA, CD3G, HIPK2, GTPBP3, TTC6, PATL1, CSF2RA, IRF1, ATL1, ZMAT3, UVSSA, USP49,
NCOA4, PRKCH, LPAR5, MINDY2, UBE2G1, MLKL, CPQ, ATXN2L, EEIG2, RPS6KB1, BMI1, TVP23B, GLE1, GTF3C2, ADGRE3, ARFRP1, PPIL6, MZF1, SPTAN1, RRP9, ZSWIM4, RPS29, SF3B6, PDAP1, STRIP2,
TUBA3C, TTYH1, DNM1L, MRPL52, AEBP2, INPP5F, GYG2, NT5C3A, NEDD1, SNX29, CLK3, MISFA, KIF3C, AMZ2, SH2B1, CCDC174, NDUFB6, CCDC51, SMUG1, NCK1, CWC22, FAM120C, TUBB3, EEFSEC, TNFRSF10D,
KATNB1, SUCLA2, CNPPD1, TAMALIN, TOMM20, NDUFA5, LEF1, PRKAG1, AKAP8, COG5, SNRNP40, STIP1, IFT38, RETSAT, AMT, SLC23A1, LYSMD1, POLR2G, ZNF256, TXNRD1, ANKHD1-EIF4EBP3, NEDD4L, LAMTOR3, LHX3, ZBTB4,
HMGXB3, SNX17, MGAT2, RPP40, ZSCAN20, PIK3CA, HMGA2, ZNF585A, SNX12, RBM7, ESCO2, MCEE, CFAP20DC, PEX16, IER2, FDXACB1, TPR, TMC4, POMP, KHSRP, MT-CO2, PTPN6, MT-ND4, DOLPP1, RFX3,
RPL36A-HNRNPH2, MTCH2, PPP1R12C, GTF2H3, ACBD5, SEC61A1, TIMM44, GTF2E2, TMED10, DZANK1, ZNF180, HNRNPA0, SEC61G, ZCCHC2, TDP2, HAAO, PXT1, GABPA, UTP15, VTA1, GBA1, AP1B1, FAH, MACC1, ANO10,
GGA1, SLC1A5, RGR, HSPA1B, MAGEB1, HSF2BP, NR1H3, TRAF4, TSHZ3, RCBTB2, SLC27A3, MCRIP2, UBXN2B, FERRY3, RAB5B, KAT6B, ZNF649, APPL2, GUF1, MRPL47, BUB1B, LIAT1, RIOK3, LAMP2, FKBPL,
ZNF736, FMC1, MAP3K20, SF3B5, CENPP, ATL3, MAP3K12, EXOC5, ZNF644, PHACTR1, BLM, SYNJ2BP-COX16, TTC31, ZBTB33, ZNF768, TMEM59, POMT2, FAM187A, PROSER2, DDX49, NKAPD1, H2AC6, DNAAF6, RABL3, ATP6V0D1,
HMGCS1, INVS, COX7C, ST3GAL3, RNF19A, IGF2R, TNIP2, AAAS, RSRC2, PPP1R10, SLC16A6, PINLYP, PRRC2B, TMEM222, CIB2, PARL, AP1AR, MAP1S, SPATA33, CTSC, SLC12A8, IRF2BPL, SEZ6, COX10, CNST,
MRPS28, JMJD8, SETD1B, DUSP3, ZNF518A, ZNF324, AGFG2, PACRG, KANK2, LZIC, TMEM164, EFCAB13, FBXO36, STRA6, UBE2R2, MUTYH, KRABD2, C11orf98, CCSER2, TULP3, NSUN2, PDCD6IP, TLR5, SWT1, RPS12,
VKORC1, DRC10, KIN, RPL6, FBXL5, ELMOD2, CLCN6, DPH1, PSME3, NDST4, GGH, SCRN3, ACOT13, HAGH, RTEL1-TNFRSF6B, NHLRC2, PSMG3, DEXI, SLC45A2, ZNF678, ZNF230, TGOLN2, MAGEC1, XPO5, NUDCD1,
PFKM, UCKL1, ZDHHC3, GRINA, DRC2, ZNF75D, COL20A1, HOMEZ, IMPA2, SNX16, TMEM86A, AMMECR1L, ARID1A, WIPI2, PASK, BNIP2, LRRC61, ACVR1, C2orf81, MASP2, COX20, CTDP1, ZNF785, GPS2, BOLA3,
DTNA, IPO4, ZNF211, CCDC159, KDM4A, SRSF2, CFAP206, RPL34, TYSND1, ZNF891, LAMC1, COX6C, RIC8B, LINS1, WDR1, CHRNE, SASS6, SELENOS, GID4, PUDP, FBXL20, EHMT2, PLPP6, SRFBP1, POLR1D,
AHCYL2, MRPL20, VRTN, RNF8, IRF7, ASB3, POLB, F11, PPP1CB, KDM6A, ZNF234, CNOT6, FBXO6, CCDC163, CSNK1D, C9, INTS13, PHLDB3, ABHD10, ANAPC15, ZNF367, MPV17L2, ERCC2, NANOS3, FOXRED1,
HBQ1, SLC31A2, MYG1, APC, GDAP2, GIMD1, ZFAT, DAG1, UQCRH, SIPA1, ZNF169, TRMT61B, GPAM, FKBP7, SPNS1, ZBED6, SAT1, DYNC1I2, EIF2B1, CCDC9, NUDT13, RFC3, METTL17, DHRS9, TOP3A,
RASSF1, RWDD2B, GPCPD1, NEIL3, USO1, KLC1, APBB2, PAPLN, TTC33, PECAM1, EME2, SLC25A13, TMEM101, RHBDD3, ZNF677, BHLHA15, FAM81A, SFXN5, TPD52L2, USP24, TEX2, CANT1, ATG101, SLTM, MRTFA,
MAPK6, TSPAN7, APH1B, HACD3, METTL13, MAPRE2, SHARPIN, ZNF197, AGO1, PLAAT3, FBXO28, STIMATE, ARPP19, IKZF2, H6PD, ZNF746, TBC1D2B, TNFSF4, ARIH1, SPIN1, UBA52, RIMBP2, TMC8, GET4, VPS36,
SNRNP200, EPAS1, HSPD1, EIF1, KPNA2, MTMR10, NDUFA3, TEX30, DNALI1, TKFC, SF3B1, IGLV4-60, SMIM26, PNPO, STAU2, PRMT2IP, NR1D2, CCNL2, ABCD4, MORF4L1, TPM1, SLC49A3, EXOSC2, STX16, KDM1B,
SNX1, TRAPPC4, UBAP1, SF1, NCSTN, CFAP99, GRK1, CCAR1, FGD2, LRRC8C, ABRAXAS2, RSBN1, ERMARD, CREB3L3, ZNF74, GLOD4, KEAP1, FNBP4, THOC5, ANAPC10, DPP3, STAR, MTFR2, NOTCH3, CHCHD1,
SMC3, HBS1L, AKT1, SLC68A1, SP2, RPS13, NOXRED1, RSAD2, MIOX, MPND, ZMYM4, TPM3, MARCHF5, METTL6, SLC26A1, RPS23, AAGAB, RUSF1, SLC15A4, SOX6, SLC12A2, SH3GLB2, TZMP1, PGAM1, MPG,
NEDD8, DHRS1, MIS12, OGG1, FBF1, FIRRM, PNPLA8, RNASEH2A, MAB21L3, FARSB, PDRG1, SAMD4A, WDR4, MCMBP, TOMM22, MIIP, SYF2, SIGLEC8, KLF11, HJV, IMMT, AKIRIN1, SSC5D, CNIH2, NLRP1,
TMEM70, NAA80, ZNF628, FANCM, CALN1, FSAF1, PPP1R15B, EIF3H, POLR3B, EIF3M, GTF3C3, HGS, REL, COA4, RPS19BP1, MAP2K7, CDC26, NRF1, CENPK, LIAS, ZNF326, PTPN12, MEX3A, DERL1, ZNF597,
ALKBH8, INO80B-WBP1, NDUFV3, ERICH1, ZNF557, AKIRIN2, NEMF, MCTP2, DLC1, LRRC58, PTER, UBR1, PATL2, COX16, PLVAP, CAMK2N1, H2AC4, RPS15A, PEX6, TJP3, TXK, SPAG8, CFLAR, U2AF2, PTPA,
ZBTB5, QRSL1, VAMP3, SMAD4, EIF5A2, AVPI1, NIT2, PELI1, WFDC13, NPAT, PIK3C3, FAN1, MB, IFITM3, BOLA1, RCC1, GIMAP6, SLC38A10, DCAF6, SNAPC2, DDX18, GCNT2, TBC1D14, ODR4, ZHX2,
S100A11, UCHL3, AGO3, MED8, GLG1, GSK3A, B4GALT1, DDX19B, GCA, INTS3, C5orf24, C19orf53, TUBGCP6, SLC35C1, UHRF2, YIPF7, SMIM10, STC2, RMC1, CSAG1, KGD4, CREM, ABCF1, PFDN5, RAD51D,
MILR1, ZNF383, SAV1, NLGN2, RNF168, DDI2, TRAM1L1, SLC33A2, MZT1, MSX1, LPIN2, MEIG1, ZNF594, ZFAND5, MRPL49, KLHL24, MRPL28, ABI2, SNRPG, PRMT2, MAT2B, PMS1, TEC, NOSIP, RPP38,
TYW5, GSDMD, KLK2, C1QTNF6, TAF1C, OTUD6B, TCF3, EHD4, APOA5, NSMAF, SLC7A5, PAICS, RGL1, RALGAPA2, MVP, PSMC4, WAS, TMEM9B, PLCG1, IPO11, ZNF136, DGKQ, SUPV3L1, SLC22A2, AP3S1,
ATP5F1B, ANXA11, CENPT, RMP64, PACSIN2, KDM4C, FOXK1, LANCL1, VPS4B, CTCFL, TRPM4, TMED4, ZXDC, CHD6, CCDC70, MDM2, UBE2Q1, CTNNA1, ANKRD16, SLC27A1, CLPB, HNRNPH2, UVRAG, CCT4, PDIA6,
SNAP23, MAPDA, ZNF285, LRRC46, MCM4, GRWD1, ACVR2B, KCNMB3, MISO1, CCP110, COMMD9, FANK1, ZKSCAN5, G3BP1, MYO5C, ZNF528, RNASEH2C, FXR1, DIS3L, LDLR, PRRC1, ZNF616, ATF2, APBA3, CRIP1,
TRIP4, PRKCSH, ZNF26, PCCB, ATP6V0C, TMEM37, PTK2B, RSL24D1, ABCF2, CCDC71L, ZNF12, PARS2, ARHGAP45, KIAA0319L, HNRNPF, CCDC59, IFFO1, JUP, DCP2, PURA, GTF2E1, SLC25A37, FABP1, MINDY1, PEX3,
TIAL1, PLA2G2A, MCTS1, SMIM35, MXD1, ZMYND12, FHL2, PTGR3, ZC3H10, REEP4, POLR3K, SFT2D2, NR6A1, CYCS, ATAT1, DNAJC28, DPH6, MTBP, LRRC1, TASOR2, TERF2, MTPN, NR1H2, ZNF143, ABHD14A,
HDLBP, KCTD20, CARMIL3, TINAGL1, SLC60A2, PTDSS2, CHPF, USF2, PPT2, MCPH1, NCLN, EFHB, PEMT, MICU3, YIPF6, CYLD, DAO, TEAD2, CNOT7, HSD17B4, GDPD5, ROMO1, ALKBH5, ZNF226, GDF1,
POFUT1, PPP1R9B, ETFBKMT, PRKAB2, MRPS34, TP53, ASPSCR1, BOD1L1, PSAP, PREB, CENPX, LTB4R2, NRBP2, MGMT, RAPGEF3, NPL, SCG5, CCDC47, SEPTIN2, GALC, CSRP1, COPZ2, CUL9, DYNLT2, SLC30A6,
CDK9, OBSL1, GPR173, TTK, MORN1, LMNB2, TXNDC2, GTPBP8, TEX11, TMEM39A, AQP7, UBQLN4, HCFC1R1, MYL6, PRDX2, TLN1, EIF2D, TRIM46, RTF2, TUT4, NNT, CNPY2, REEP6, CABLES1, MTRF1L,
MGAT1, RBM17, FAM193B, CATSPER4, ARMS2, LLPH, NDUFB2, TRIM14, SLC75A1, CZIB, ZNHIT3, ABHD12, NCOR1, PUS1, ETV3, RPP21, PAM16, SMARCAL1, SERTAD2, PRR14, LMF2, CLASP1, LHPP, CSF2RB, UROS,
RBKS, ZNF396, CCNJ, UBQLN1, DNAAF1, IFNAR1, UCP2, PGAP2, SPTLC2, H2AC25, OVCA2, XPOT, NAT10, LGR5, BICD2, STRN, KIF21B, HNRNPU, SRRM2, NFIX, ANKRD29, SMARCA4, MVD, ACADVL, PIPOX,
TMEM256, LTN1, IMPACT, WDR45, RAB11FIP2, SNRNP25, HMG20A, AFF4, POMGNT1, EFNA5
